Organism: Homo sapiens
Source: GenCC gene-disease validity submissions

Genes (1):
- AAGAB (alpha and gamma adaptin binding protein): definitive (autosomal dominant, Ambry Genetics); strong (autosomal dominant, Genomics England PanelApp); strong (autosomal dominant, Labcorp Genetics (formerly Invitae)) PMID:246194 PMID:12609775; strong (autosomal dominant, Laboratory for Molecular Medicine); 2 more

Disease: palmoplantar keratoderma, punctate type 1A
Identifier: MONDO:0007858
